# Hmga2 (high mobility group AT-hook 2)

Organism: Mus musculus
Source: ChIP-Atlas target genes
Method: ChIP-seq peaks within 1 kb of the transcription start site, averaged over public experiments; at most 1,000 genes are listed

Genes ranked by mean peak score (999):
Stard7, Mettl14, Gypa, Fa2h, Erdr1x, Oasl1, Acyp2, Dema1, Trappc10, Gm20939, Zmat1, Zfp61, Asmt, Mxi1, Gm17266, Med6, Gpr141, Sfi1, Aebp2, Psma2, Mrpl32, Slc39a3, Tff3, Cyp2b13, Clint1,
Pglyrp2, Pik3c2g, Mapk8, Ifna2, Birc2, Or5p62, Icos, Ccr7, Stk4, Or4p22, Chsy3, Gtf2a2, Myl1, Abra, Or8w1, Scml1, Guk1, Vmn2r114, Gm9805, Prss32, Hif3a, Cwf19l1, Spryd4, Sspn, Supt20,
Or4a2, Spata31e2, Eid2b, 4930524B15Rik, Rp9, Prm1, Ifna14, Ifna4, Or8b57, Slc25a41, Or6c217, Or10a3, Ccz1, Dnah8, Psmb2, Impa1, Synpr, Akr1cl, Zfp791, Vmn1r2, Morn2, Dhx57, Pou1f1, Vmn1r58, Rimkla,
Or5p63, Or8b49, Sec23b, Cep78, Eef2k, Fmr1nb, Yy2, Or10w1, Lrig3, Vmn1r3, Or10j2, Vmn1r238, Itm2a, Or6c70, AI661453, Pctp, Catip, Or6c203, Or4e1, Adam29, Or13n4, Cd52, Pgam1, Dux, Tdrd12,
Zfp978, Or5p76, Stag2, Gmfg, Btbd8, Vmn1r79, Miox, Cldn10, Ghr, Vmn1r24, Ppp2r3a, Gm4922, Or5p72, Scpppq1, Or5l13, Ifna11, Sprr2d, Uqcrc1, Zfp618, Mrgpra1, Or11h7, Rhov, Or7g33, Wdr11, Ifna16,
Cct5, Atpsckmt, Tenm3, Slu7, Cdhr4, Or12e10, Ifna9, Ifnz, Ctbp1, Vmn1r175, Gm1096, Zfp955a, Capg, Ddx4, 4930447A16Rik, Vmn1r83, Wdr17, Bcl2l2, Mef2c, Pramel23, Ahi1, Krtap6-7, Or1e29, Tmem267, Rad21l,
Zdhhc21, Ifnab, Snrpn, Nsd2, Mtpn, Dach1, Ttc23, Esrrg, Itgb3, Zfp93, Zfp438, Rgmb, Sis, Sycp3, Mtg2, Rps6ka6, Ctag2, Tmem156, Or5p81, Speer4e1, Vmn2r115, Or5p64, Rps10, Or5p61, Csn3,
Sdha, Ccdc127, Sprr2e, Msmo1, Or10al5, Abcb1a, Msh4, Cntn3, Myl6b, Zfp982, Zfp955b, Gm15881, Stk31, Atp8b5, Olah, Endod1, Speer4c1, Zfp616, Nell2, Maml2, Cdkn2d, Ifna15, Tlk2, Gm21149, Pcdha2,
Gadd45gip1, Bahcc1, Madd, Dync1i2, Cd300lg, Zfy1, Rbmxl2, Sirt4, Izumo1, Sycp1, Ap4e1, Or8k20, Cntnap3, Cerkl, Add3, Dusp22, Tmem144, Reg4, Cbr4, Cutc, Cox15, Rnf20, Saraf, Adam32, Cdc42bpa,
Adad1, Rarb, Or5al6, Ifna1, Gmeb2, Cdh10, Rfx6, Or8g54, Krtap9-20, Piwil4, Coq3, Abt1, Gpat4, Ccl3, Ccdc202, Arhgef33, Trpm8, Rab18, Ifna5, Or4k35, Jade1, Tm9sf5, Gm4787, Trdmt1, Gm21083,
Aqp9, Or10ag59, Gm17019, Zranb1, Gria4, Speer4e2, Acyp1, Pabpc6, Or2m12, Tmx1, Cacnb2, Bag2, Cstf2, Copb1, Lingo2, Snx7, Dennd1b, Gm9758, Setdb1, Socs6, Scn3a, Or6k14, Olfr426, Dnph1, Or6e1,
Zfp317, Cdx1, Vmn1r59, Sdk2, Or10al3, Nedd1, Brcc3dc, Speer4d, Polb, Ltk, Akr1e1, Gas2, Fancf, Sgk3, Csn2, Bsn, Zdhhc23, Plpp6, Or5b116, Mtmr7, Glrb, Spata6l, Rbm27, Klra10, Ccdc172,
Jhy, Fcgr3, Ankrd29, Nsmaf, Yme1l1, Taar7f, Slc26a8, Scml4, Or56b2j, Or7c74, Mapk14, Fer, Catspere2, BC107364, Atxn2, Amy1, Or1e22, Snap23, Gpr45, Cdhr17, Usp43, Spta1, Phactr2, Erlin1, Ddx59,
Hfm1, Bex1, Zfhx4, Spink14, Nrsn1, Npm2, Klre1, Hmox2, Sys1, Or7e176, Hook2, Clec2d, Or5p68, Gmnc, Mpp7, Or8h8, Xrcc6, Vmn2r6, Macrod2, Zfp334, Or5b117, Mpdz, Topaz1, Rtn1, Rab33a,
Ptprd, Proser2, Irx4, Gdf10, Or4c112, Hsf5, Fam3c, Cenatac, Trat1, Tmem192, Rps26, Slc61a1, Mbnl2, Klrc1, Klkb1, Itpr3, Iqcm, Fbxo40, Crygd, Cd200r1, Boll, Tas2r117, Scd3, Cwc22, Fsd1l,
Atoh7, Adam12, Zeb2, Wasf3, Tppp3, Themis, Or7g20, Or6z7, Dbpht2, Amtn, Snx25, Zfp972, Prickle1, Or5p80, Copg2, Tmem117, Tab3, Syk, Steap2, Rras2, Mthfd2l, Haus1, Grik1, Gbe1, Fkbp6,
Dst, Ccdc149, C9orf72, Bend6, Atp5f1a, Adi1, Cfhr3, Wdfy3, Prima1, Enox1, B4galt4, Vmn1r181, Spag6l, Rfx8, Rabgap1, Or4c10b, N4bp2, Mtfmt, Med15, Kif28, Ifna12, Ash1l, Aldh1a2, Rbm46, Galr2,
Vmn1r183, Pou2f1, Teddm3, Or5w20, Ube2q2l, Anxa10, Rapgef5, Nrg3, Elovl2, Cenpv, BC034090, Aig1, Or5ae2, Klra7, Or5b24, Gm6557, Gba1, Cyp7a1, Or6c76b, Ms4a13, Vamp4, Ube2v2, Spesp1, Spaca1, Rtraf,
Prr16, P4ha3, Nmrk2, Fam178b, Cyp4a30b, Cnih3, Ccnb3, Adgrl3, Acvr1c, Zscan25, Runx1t1, Pfn2, Csnk1g3, Vmn1r22, Ttyh1, Klhl2, Thbs4, Plekha1, Peg12, Pabpc1l2a, Morf4l1b, Bex4, Zfp940, Xylb, Vmn2r4,
Tyw3, Trim13, Syndig1l, Spp1, Secisbp2, Prkar2b, Or5p66, Mppe1, Krtap16-3, Elovl7, Defb29, Cryz, Cep112, Wsb1, Or4a68, Immt, Yes1, Tcfl5, Srsf12, Or4c12b, Sox6, Phf10, Gm3411, Erbb2, Catspere1,
Tmem26, Or8j3, Gm3739, Esm1, Cdk1, Zdbf2, Zfp182, Trp63, Serpind1, Saa2, Rps29, Or5ac25, Muc13, Kcne1, Gng11, Tpd52, Tmem248, Tgfa, Stac, Smagp, Slc39a9, Slc30a4, Sec14l4, Ptk2, Pak6,
Otub2, Osbp2, Or4c58, Nap1l1, Mfsd6, L3mbtl4, Klf14, Gpm6b, Ggta1, Fnd3c2, Erh, Dip2a, Dennd1a, Degs1, Clgn, Bex3, Ahr, AI429214, Ptov1, Nhsl2, Mta3, Mael, Lgalsl, Gnb4, Stra8,
Ptpmt1, Plekha8, Ocrl, Lipo3, Larp6, Kcnb2, Gpam, Dclk2, Atp2b3, St3gal6, Papolb, Med13, Vmn1r185, Trim2, Themis3, Stap1, Spmip7, Prrt4, Omd, Or8h9, Lce1c, Gab1, Drd2, Blmh, Tab2,
Gxylt2, Ube2o, Tsr1, Spo11, Sgsm2, Herc6, Hecw2, Dusp11, Yeats2, Txlng, Or7e169, Pex5l, Gm17330, Zfyve16, Rpl29, Rasgef1c, Morc4, Esp18, Ttc6, Tm4sf19, Tm4sf1, Tead4, Tas2r123, Fut2b, Or5p69,
Or5p57, Or2h15, Ncapd2, Krtap4-1, Ifna6, Hpdl, Gm6551, Fbxw21, Erg, Cdadc1, Znrf2, Zfp984, Tspyl4, Thoc2l, Tex12, Ptchd4, Prelid3a, Ppp1r14b, Pard6g, Palld, Or51b4, Or8g19, Or5w8, Nuak1, Mtx2,
Mtus1, Micall1, Map7, Klk1b21, Klhl13, Il1rapl2, Gpr63, Gli3, Gjb1, Eya2, Dsg2, Dlg1, Dido1, Dicer1, Ctnna2, Popdc1, BC004004, Alpk3, 2310009B15Rik, Utp14b, Tas2r106, Prkg2, Numb, Mecp2, Fign,
Adgra3, Acsl3, Zdhhc17, Wbp4, Txndc16, Tcf24, Prr23a1, Gpr137c, Elf1, Dynll2, Cltb, Vmn2r17, Tdrd5, Pparg, Pja1, Lrrc19, Lce1f, Gabrg1, Cecr2, Dnaaf9, Sfxn1, Or4k77, Fcrl6, Vmn1r84, Speer4f2,
Sil1, Rfc5, Phactr4, Or8g18, Or8k39, Ntn4, Ift46, Gtsf2, Gm94, Fau, Fabp6, Smim18, Sertad4, Or6c5, Or5k3, Or4k41, Dnajb3, Vmn1r184, Magi1, Dnajc21, Unc80, Tmem64, Mcoln1, Cd2ap, Tm2d1,
Selenon, Or6c68, Or5p5, Mgat4b, Ezr, Zfp280c, Zfp113, Wwp1, Vmn1r170, Sfpq, Scg3, Or51i2, Or52a24, Or5h25, Or4c35, Or10ag60, Ms4a10, Krt25, Klhl5, Hs3st4, Cox7b2, Cd28, Zeb1, Zc3h6, Wdr12,
Tet2, Tada2a, Sybu, Snx24, Snx16, Sncaip, Smox, Slmap, Slit1, Slc6a17, Sh3pxd2a, Sec62, Rragd, Rnf128, Rhoc, Rbfox1, Prickle2, Pde8b, Pam, Or7e173, Nkain2, Ncoa7, Myo1b, Mras, Slc60a2b,
Map4k4, Man2a2, Lrp4, Lpin2, Loxl4, Ksr2, Krt72, Kif7, Jph1, Itsn2, Hmgcll1, Gigyf2, Gclm, Fzd6, Fgf12, Fbxl3, Ets2, Eri1, Epb41l2, Eml4, Dusp14, Dtnb, Dip2b, Defb3, Dbx2,
Cpne7, Cpne5, Cplx2, Cog3, Carf, Btbd3, Arxes2, Arap2, Aph1a, Adamts20, Acot5, Abcd3, 6330409D20Rik, Spcs3, Rnd2, Pln, Ncoa5, Esp15, Eps15, 4933428G20Rik, Vmn2r123, Vmn2r110, Nrip1, Map7d2, Ica1l,
Homez, Gltpd2, Cacna1a, Adam23, Or9i14, Cftr, Cblc, Vmn2r117, V1rd19, V1rd18, Tslp, Spag9, Smgc, Slc38a11, Scgb1b2, Rasef, Pced1b, Pate8, Or56b35, Or13a18, Or5b119, Or10al6, Or8k53, Myh10, Irak2,
Hmgb3, Gm3488, Foxp1, Eif4b, Cfhr1, Bfsp1, Atad2, Amigo2, Syn2, Slc24a2, Rai2, Or1q1, Fkbp5, Nexmif, Mpp3, Kctd1, Vmn1r75, Ubn2, Plekhg5, Nanos1, Gm21297, Brsk1, Zfp735, Ythdc1, Prkd3,
Or7g16, H2-Q9, H2-Q7, Fhl1, Epcam, Cldn7, Spred1, Or8b3, Neo1, Col23a1, Cdk8, Aadacl2fm2, Zfp523, Zfp280d, Vapb, Uhmk1, Tmem266, Tmem171, Tbc1d2b, Tanc2, Syt16, Smarca5, Slc11a2, Septin11, Sec61a2,
Rtn4, Rpgr, Rcbtb2, Raver2, Pus3, Prrc1, Pls3, Pkn2, Pjvk, Pclo, Oxct1, Otulin, Or2ag16, Or5p73, Or5p60, Or4e5, Ntrk1, Nipsnap2, Ndfip2, Mme, Map6d1, Map10, Krtap4-9, Htr1d, Grhl1,
Gjd2, Galnt12, Fmr1, Fkbp9, Dmrtc1c2, Dmrtc1c1, Dlx6, Dennd4c, Ddx25, Cobll1, Cep350, Ccdc180, Calm1, Cables2, Bcl7b, Atp8b1, Arxes1, Armcx4, Arhgap28, Aff2, Adipor2, Acot12, Vmn1r34, Vldlr, Slc24a3,
Shoc2, Sephs1, Prkca, Tmem271rt, Gm3752, Gm2956, Dag1, Coch, Brsk2, Bbip1, Vmn1r77, Tcp11l1, Slc35g1, Setx, Ptbp2, Or5k17, Nup43, Nedd4, Gpr22, Cnn3, Bex2, Tfec, Slc1a6, Slc12a5, Rasa2,
Qki, Hdlbp, Cnot6l, Asf1a, Zfp804a, Tjp1, Snap91, Pkn1, Or7g19, Lypd4, Lrrc8d, Dnmt3a, Dmrtc2, Abcb4, Vmn1r57, Vmn1r32, Slc22a27, Shmt1, Rims3, Ralyl, Pdzrn4, Papss2, Os9, Or8g51, Or51a5,
Or5p70, Or5ac24, Or8c8, Or5w17, Or5v1b, Macroh2a1, Gm29825, Gab2, Elfn2, Csrnp3, Coa7, Cabs1, Aven, Vmn1r80, Usp31, Slc12a4, Or7e165, Or4c101, Nkain1, Naa15, Mxra7, Meioc, Git2, Dennd5b
